POLR2A
Homo sapiens, Enrichr library Transcription Factor PPIs

Set type: proteins that physically interact with the named protein or belong to its complex

Genes (239):
UBN1, NF1, SETD2, U2AF2, MED26, RPAP2, SMARCA4, SMN1, PIN1, SETD1B, CSTF3, DDB1, SMARCC1, CTDSP2, PQBP1, RXRA, XRCC5, RTF1, RPAP3, RPA1, ELOA, HES1, PCIF1, ZC3H13, CPSF1,
SUMO2, NEDD8, SND1, ACTB, GTF2I, WAC, SMYD3, GRB2, MCM7, CSH2, RECQL5, AIRE, MED1, RPS20, ELAVL1, NR0B2, MAGI2, CCNT1, POLR2F, TAF11, INTS11, PAF1, SUB1, POLR2D, MED9,
GTF2F2, FCP1, RUVBL2, CTDP1, PPP4R1, SETD1A, DDX5, CLP1, FOXP3, INTS10, INTS5, CTDSP1, RA1, NEURL4, DCTN2, CREBBP, HIRA, RAD52, EHBP1L1, MTA2, NEDD4, SMN2, PARP1, CTCF, CTR9,
WWOX, WWP2, CDK8, ACTL6A, SSRP1, TFCP2L1, SMYD2, TRAK1, MED21, TRAM2, TCEA1, NFYA, TAF10, CSTF1, DCUN1D1, ERCC4, SMARCC2, MED28, POLR2G, CASP10, PPIG, SAFB, FUS, SMC1A, SMARCA2,
POLR2H, CDK12, IWS1, EWSR1, ABL1, CPSF3, GSK3B, TERT, GTF2E1, CCNK, CUL2, GPBP1, POLR2B, NELFA, ERCC6, POLR2E, INTS3, BARD1, POLR2K, ESRRB, MLLT1, CDKN1A, PHF8, MED10, TAT,
MAPK3, PCNA, ERCC3, MDC1, TBP, MED29, POLR2J, TAF15, CABIN1, POLR2C, MYC, DHX9, VDR, ELP3, GTF2F1, BRCA1, MNAT1, LEO1, CSTF2, CDK9, ESR1, INTS6, UBE2L3, ZNF326, XAB2,
CDC14A, CBX3, MTOR, CDK2, MAP4, SUPT5H, IRF1, TCERG1, CDK7, POLR2I, CCNC, PRPF19, PSMB9, GTF2B, HNRNPU, ITCH, GABARAPL1, EP300, HNRNPR, CUL5, KLK2, RALBP1, POLR2L, MYO6, KAT2B,
SMARCE1, NFKB1, GTF2E2, STN1, CDC73, PPP4R3A, MCM3, ZNF74, YAP1, RA9, ERCC1, CPSF2, ERCC5, EYA3, SUPT6H, SMC3, PRKDC, CDK1, ERCC8, RNF2, XPA, WDHD1, INTS1, NONO, EGLN2,
ELL, EGLN1, HNRNPF, SMARCB1, EZH2, MEN1, CCNL2, AFF1, UBA1, UPF1, CSNK2A1, TRIP4, MED30, MAPK14, TADA2A, VHL, TFF1, CCNH, H2AX, CTD, GPS1, ATF7IP, CAND1, UBC, MAPK1,
URI1, GPN1, SCAF11, HMGN1, GTF2H4, RPRD1B, WDR82, NSD2, ATP6V1B2, MED19, SIRT7, ILF3, QKI, HTATSF1
